19881313-Table1c
Homo sapiens, Enrichr library GeneSigDB

Study: PMID:19881313
Set type: gene signatures transcribed from tables of published papers
Resource: https://pubmed.ncbi.nlm.nih.gov/22110038/

Genes (9):
LAMP2 YWHAZ IRF9 STXBP2 RAD23A RPL27A RAB35 M6PR CRABP2
